Gene list: TG(20:4(5Z,8Z,11Z,14Z)/22:6(4Z,7Z,10Z,13Z,16Z,19Z)/20:5(5Z,8Z,11Z,14Z,17Z))
Species: Homo sapiens
Database: Harmonizome dataset HMDB Metabolites of Enzymes
Link: http://www.hmdb.ca/metabolites/HMDB54327
Set type: metabolite
Association: protein-metabolite associations by manual literature curation
Measurement: association by literature curation

Genes (34):
APOA1, APOA4, APOA5, APOB, APOC3, APOE, CD36, CEL, CES1, CETP, CPT1A, CPT1B, CPT2, DGAT1, DGAT2, LIPA, LIPC, LIPE, LIPF, LIPG, LPL, MGLL, MOGAT1, MOGAT2, MOGAT3,
MTTP, P4HB, PLB1, PNLIP, PNLIPRP1, PNLIPRP2, PNPLA3, PNPLA4, SLC27A1
